Set: AMMECR1
Species: Homo sapiens
Database: Harmonizome dataset Pathway Commons Protein-Protein Interactions
Description: Alport syndrome, mental retardation, midface hypoplasia and elliptocytosis chromosomal region gene 1. The exact function of this gene is not known, however, submicroscopic deletion of the X chromosome including this gene, COL4A5, and FACL4 genes, result in a contiguous gene deletion syndrome, the AMME complex (Alport syndrome, mental retardation, midface hypoplasia, and elliptocytosis). Alternatively spliced transcript variants encoding different isoforms have been found for this gene. [provided by RefSeq, Jan 2010] (NCBI Entrez Gene Database, 9949)
Link: http://www.ncbi.nlm.nih.gov/gene/9949
Set type: interacting protein
Association: protein-protein associations from low-throughput or high-throughput protein-protein interaction data
Measurement: association by data aggregation

Genes (10):
ELAVL1 CSNK1G1 AXIN2 GSK3B LRP6 TAF1 AXIN1 UBC MYC MAX
